RFX4 (regulatory factor X4)
Homo sapiens, ChEA3 tissue library, hematopoietic

Content: genes co-expressed with the factor in samples of this tissue

Co-expressed genes (300):
MTND4LP25, RP11-1360M22.10, AC007967.3, RP11-640A1.4, FAHD2P1, RP11-468N14.10, OR6F1, AC063976.1, HNF1B, RP11-95P2.4, AC005105.2, KRT18P32, CFAP61, AC004840.8, VN1R90P, RP11-162I7.2, HSPA8P17, PRAMEF32P, HSPA8P20, LDB3, TMIGD1, CTB-14A14.2, RP11-486E2.1, PAICSP6, OR51N1P,
RPL31P33, OR4H12P, TRBV26, ZKSCAN8P2, ZSWIM5P1, PLA2G2C, LYPLA1P1, GUSBP1, KRT8P47, BICD1, THADA, BAGE2, RP11-167P22.5, TTTY25P, CTD-3051L14.13, MTND4P1, PTPRR, AC139712.2, RP11-304C12.4, NR1H5P, PKD1L3, BOLA3P1, CTD-2619J13.1, MTND2P29, PCDHB17P,
TOGARAM2, PROP1, AC004899.3, KLF18, SS18L2P2, AC104389.32, RP11-189G24.2, ALKBH6, RP13-395E19.2, AC062016.1, EXTL2P1, DZIP1, ALOX15P2, RCC2P6, KCNB1, TEX101, CD28, ZNF385B, DEPDC4, RP11-787D11.1, AGGF1P4, DPF3, AC004980.9, TMEM221, AC092578.1,
SVOP, CLDN3, PABPC5, ASB5, RP11-572M11.2, AC000367.1, TRAPPC12, RPL36AP29, IAPP, HMGN2P36, AKAIN1, TBXA2R, ANKRD26P2, SLC5A4P1, AC016717.1, OR2A9P, RP11-191A15.2, DNAH6, AC087651.2, ANP32BP1, CTBP2P1, RP5-837M10.1, PUS7L, KCNA7, FRMPD4,
AGMO, TRIM49B, CTD-3105H18.14, NECTIN4-AS1, VDAC3P1, ATAD3B, CNTNAP3B, PPIL3, INCENP, SCD5, HDIP1, MTCO1P25, ERLEC1, CT476828.20, HTN3, DGAT2, TYRO3, RPL7AP57, RPL31P57, MYO15A, ZSCAN30, RYKP1, SLC22A20P, GOLGA7, RP11-241F15.9,
SCART1, GGA1, MTHFD2P6, ZNF445, SANBR, ITGA1, PAAF1, TRMT9B, PACRGL, RP11-412B14.2, WFDC1, ATP5MC1P5, ERN2, MRPS33, MAGEL2, NALF1, BTBD19, IDNK, SCLY, PAICSP4, RP11-570L14.1, SBF2, WDPCP, PPARG, ASS1P1,
ZNF419, C9, ATP10B, RP11-606M12.1, AC006386.1, AC012005.1, EPHA10, ABCA9, PAQR8, CADPS, C5orf15, IL15, ZNF33B, PODNL1, CTC-535M15.1, RTBDN, SYT12, OR7E59P, RP3-407E4.2, TRIM72, POTEC, RP13-177J6.4, TF, CNR2, AC008914.1,
NLRP12, HAP1, YBX1P4, GHR, CDC20B, RP11-288G3.3, UGT2B4, FOXM1, HCAR1, PDX1, PPIAL4G, ZIK1P1, COQ8A, ARHGAP28, RHOT1P1, MTCO1P24, CACTIN, GUF1, HINFP, AC016691.2, CYP2B7P, ANKS1B, DUXAP7, AC144838.3, TRIM73,
PLA2G4C, MAST1, NFASC, POTEI, SLCO1C1, AC073333.1, SYT17, SCN3A, DIP2C-AS1, PRKRA, CCDC169, GP6, MYPN, TMEM106B, TMEM212, VMAC, ARSL, GNAL, TSPAN10, PRODH2, TMEM130, ELF2, OPN5, CCDC91, NAV3,
PLA2R1, GPR155, ADAMTSL3, PCDHA10, AC114812.9, STOML1, CMTR2, FAM221A, PCDHA9, STMND1, CHAF1B, CHST12, CCDC138, ALG14, NPM1P11, HEATR5A, RP11-286N22.8, BMAL1, TMOD3, UBE2Q2P10, ESYT3, HSPB9, PATE2, ZNF454, AP4S1,
APBA3, RP11-49C9.2, PKD1L2, TSPYL3, OLA1P2, SLC5A10, USHBP1, PLIN5, IL13, LINC02898, CACNB2, CPT1C, TASOR2, CDKL5, AQP6, TMPRSS2, PDCD6IPP2, EBF2, MSANTD1, SLC35E3, RP11-177B4.1, RHBG, ADAM29, BCAM, UNKL,
SYDE2, CSF2, KCNA6, ZIC5, TTBK1, ZNF43, RP5-994D16.11, IL21, AMD1P4, TSPAN19, DUX4L19, ADAMTS4, RSPO3, ZNF37BP, RP3-449O17.1, ARL5C, WDR72, WSCD1, TBX6, SLC47A1, GCNT3, TMEM266, LRRC10, PLPP2, SCN3B
